Organism: Homo sapiens
Source: miEAA, GO Annotations indirect mature

microRNAs (1):
- hsa-miR-335-5p

microRNA set: intermicrovillar adhesion (GO:0090675)
